Organism: Homo sapiens
Source: Enrichr library Rare Diseases AutoRIF Gene Lists
Set type: genes associated with a disease
Resource: https://amp.pharm.mssm.edu/geneshot/

Genes (118):
- VEGFA (vascular endothelial growth factor A)
- RPE (ribulose-5-phosphate-3-epimerase)
- BABAM2 (BRISC and BRCA1 A complex member 2)
- ABCA4 (ATP binding cassette subfamily A member 4)
- UNC119 (unc-119 lipid binding chaperone)
- SQSTM1 (sequestosome 1)
- CITED2 (Cbp/p300 interacting transactivator with ED-rich tail 2)
- CEL (carboxyl ester lipase)
- ACE (angiotensin I converting enzyme)
- C3 (complement C3)
- SRC (SRC proto-oncogene, non-receptor tyrosine kinase)
- COL9A1 (collagen type IX alpha 1 chain)
- TGFB2 (transforming growth factor beta 2)
- SMS (spermine synthase)
- COIL (coilin)
- SRF (serum response factor)
- BEST1 (bestrophin 1)
- COL18A1 (collagen type XVIII alpha 1 chain)
- KCNJ13 (potassium inwardly rectifying channel subfamily J member 13)
- CNTF (ciliary neurotrophic factor)
- FBLN1 (fibulin 1)
- COL2A1 (collagen type II alpha 1 chain)
- COL4A4 (collagen type IV alpha 4 chain)
- MSN (moesin)
- CUBN (cubilin)
- PAX6 (paired box 6)
- ETS1 (ETS proto-oncogene 1, transcription factor)
- PDF (peptide deformylase, mitochondrial)
- MYO1D (myosin ID)
- TG (thyroglobulin)
- MKI67 (marker of proliferation Ki-67)
- LIF (LIF interleukin 6 family cytokine)
- NES (nestin)
- FADS1 (fatty acid desaturase 1)
- POLE (DNA polymerase epsilon, catalytic subunit)
- KY (kyphoscoliosis peptidase)
- CD36 (CD36 molecule (CD36 blood group))
- COL4A3 (collagen type IV alpha 3 chain)
- COL9A3 (collagen type IX alpha 3 chain)
- SRI (sorcin)
- IDE (insulin degrading enzyme)
- TAT (tyrosine aminotransferase)
- FST (follistatin)
- CGA (glycoprotein hormones, alpha polypeptide)
- ATF4 (activating transcription factor 4)
- VCAN (versican)
- PDE6B (phosphodiesterase 6B)
- F3 (coagulation factor III, tissue factor)
- MYO7A (myosin VIIA)
- SLC4A3 (solute carrier family 4 member 3)
- VWF (von Willebrand factor)
- CD68 (CD68 molecule)
- PRPH (peripherin)
- COL9A2 (collagen type IX alpha 2 chain)
- PDE6A (phosphodiesterase 6A)
- SP1 (Sp1 transcription factor)
- EPCAM (epithelial cell adhesion molecule)
- ARG2 (arginase 2)
- FBN1 (fibrillin 1)
- PON1 (paraoxonase 1)
- EDIL3 (EGF like and discoidin domains 3)
- SRL (sarcalumenin)
- FOS (Fos proto-oncogene, AP-1 transcription factor subunit)
- POSTN (periostin)
- CST3 (cystatin C)
- FAS (Fas cell surface death receptor)
- EFNA1 (ephrin A1)
- TF (transferrin)
- LIPC (lipase C, hepatic type)
- DBP (D-box binding PAR bZIP transcription factor)
- MERTK (MER proto-oncogene, tyrosine kinase)
- GSTM1 (glutathione S-transferase mu 1)
- SSTR2 (somatostatin receptor 2)
- NR2E3 (nuclear receptor subfamily 2 group E member 3)
- GSTT1 (glutathione S-transferase theta 1)
- NDP (norrin cystine knot growth factor NDP)
- EDN2 (endothelin 2)
- TTPA (alpha tocopherol transfer protein)
- TSPO (translocator protein)
- TIMP3 (TIMP metallopeptidase inhibitor 3)
- RPE65 (retinoid isomerohydrolase RPE65)
- RHBDD1 (rhomboid domain containing 1)
- CD93 (CD93 molecule)
- TSPAN12 (tetraspanin 12)
- PPEF1 (protein phosphatase with EF-hand domain 1)
- LRAT (lecithin retinol acyltransferase)
- REN (renin)
- RS1 (retinoschisin 1)
- ACTA2 (actin alpha 2, smooth muscle)
- PVR (PVR cell adhesion molecule)
- RAB11FIP4 (RAB11 family interacting protein 4)
- SIX3 (SIX homeobox 3)
- ANG (angiogenin)
- ERG (ETS transcription factor ERG)
- CEBPD (CCAAT enhancer binding protein delta)
- KIT (KIT proto-oncogene, receptor tyrosine kinase)
- CFI (complement factor I)
- ABO (ABO, alpha 1-3-N-acetylgalactosaminyltransferase and alpha 1-3-galactosyltransferase)
- CRX (cone-rod homeobox)
- TNF (tumor necrosis factor)
- LPL (lipoprotein lipase)
- NUCLEOLIN (nucleolin multifunctional protein)
- APOB (apolipoprotein B)
- GAL (galanin and GMAP prepropeptide)
- PGC (progastricsin)
- COL11A1 (collagen type XI alpha 1 chain)
- HP (haptoglobin)
- PON2 (paraoxonase 2)
- PRL (prolactin)
- RIOX2 (ribosomal oxygenase 2)
- FOLH1 (folate hydrolase 1)
- CRYBB2 (crystallin beta B2)
- CETP (cholesteryl ester transfer protein)
- CD34 (CD34 molecule)
- COL15A1 (collagen type XV alpha 1 chain)
- GFAP (glial fibrillary acidic protein)
- ABCA1 (ATP binding cassette subfamily A member 1)
- RHO (rhodopsin)

Set: Vitreoretinal degeneration
